ARF GTPase family
Homo sapiens, HGNC gene groups

ADP Ribosylation Factors (ARFs) are members of the ARF family of GTP-binding proteins of the Ras superfamily. ARF family proteins are ubiquitous in eukaryotic cells, and six highly conserved members of the family have been identified in mammalian cells. Although ARFs are soluble, they generally associate with membranes because of N-terminus myristoylation. They function as regulators of vesicular traffic and actin remodelling.  The small ADP ribosylation factor (Arf) GTP-binding proteins are major regulators of vesicle biogenesis in intracellular traffic. They are the founding members of a growing family that includes Arl (Arf-like), Arp [ARFRP] (Arf-related proteins) and the remotely related Sar (Secretion-associated and Ras-related) proteins. References: PMID:16505163.

Identifier: HGNC group 357
Parent terms: subgroup of Ras small GTPase superfamily

Members (31):
ARL9, ARL11, ARL4D, ARL6, ARL10, ARL13B, ARF6, ARL14, ARL4A, ARL17A, TRIM23, ARFRP1, ARL5B, ARL8A, ARF4, ARL1, ARL5A, ARL5C, ARL2, ARL8B, SAR1B, ARL17B, ARF3, ARL15, ARL16,
ARF1, ARL3, ARL4C, ARL13A, ARF5, SAR1A
